Organism: Homo sapiens
Source: GenCC gene-disease validity submissions

Genes (1):
- ETV6 (ETS variant transcription factor 6): definitive (autosomal dominant, Ambry Genetics); definitive (autosomal dominant, ClinGen) PMID:10514502 PMID:15371326; strong (autosomal dominant, Labcorp Genetics (formerly Invitae)) PMID:25581430 PMID:25807284; strong (autosomal dominant, PanelApp Australia) PMID:25581430 PMID:25807284

Disease: thrombocytopenia 5
Identifier: MONDO:0014536
